GO term: lysophospholipid acyltransferase activity
Species: Macaca mulatta
Database: Gene Ontology annotations
Description: Catalysis of the transfer of acyl groups from an acyl-CoA to a lysophospholipid.
Identifier: GO:0071617
Parent terms: is a acyltransferase activity, transferring groups other than amino-acyl groups
Child terms with annotated genes: lysophosphatidic acid acyltransferase activity (16); lysophosphatidylethanolamine acyltransferase activity (1)
Aspect: molecular function
Evidence codes: IBA biological aspect of ancestor; IEA electronic annotation

Genes annotated directly (4):
- LPCAT3 (lysophosphatidylcholine acyltransferase 3): enables, IBA
- LPCAT4 (lysophosphatidylcholine acyltransferase 4): enables, IEA
- LPGAT1 (lysophosphatidylglycerol acyltransferase 1): enables, IEA
- MBOAT7 (membrane bound O-acyltransferase domain containing 7): enables, IBA; IEA

Further genes annotated to more specific terms (15):
ABHD4, ABHD5, ABHD8, AGPAT1, AGPAT2, AGPAT3, AGPAT4, AGPAT5, GPAT3, GPAT4, LCLAT1, LPCAT1, LPCAT2, PNPLA3, SH3GLB1
